Organism: Homo sapiens
Source: miEAA, GO Annotations indirect mature

microRNAs (3):
- hsa-miR-155-5p
- hsa-miR-22-3p
- hsa-miR-34a-5p

microRNA set: macrophage colony-stimulating factor signaling pathway (GO:0038145)
